Gene list: hsa-miR-4534
Species: Homo sapiens
Database: Harmonizome dataset TargetScan Predicted Nonconserved microRNA Targets
Link: http://www.targetscan.org/cgi-bin/targetscan/vert_70/targetscan.cgi?mirg=hsa-miR-4534
Set type: microRNA
Association: target gene-microRNA associations predicted using nonconserved miRNA seed sequences
Measurement: association by computational motif search

Genes (540):
MLANA, ENC1, PPP1R3C, ZNF93, NBPF11, SPAG17, FMO4, CLCA2, PLCXD2, CCDC121, FAM161A, NDUFC2-KCTD14, PDE7A, SRPX, ZNF331, UGDH, CCDC40, ZNF142, NIT2, ALG12, PPAT, TMX3, PLAU, SP100, CLDN19,
ETV7, ERICH3, NETO1, ESRRG, FOXQ1, KCTD14, ATP5MG, IL22, PCDHB9, CXorf58, CPED1, C1orf50, GYPC, PTRH2, GPR84, XIRP1, ZNF18, TNRC18, SELENOI, CXADR, SLC31A1, ST6GAL1, GNPDA1, IGSF11, NCAPH,
TIGIT, TEX13B, SASH1, AGBL1, PTGDR2, EGR1, MTMR14, KRTAP4-12, DTNA, B3GALT2, CABCOCO1, NECAP1, MOG, PRELID2, FKBP6, NCOA3, EXD1, ACTBL2, RDH8, SPRR2G, EDDM3B, FIBIN, COLEC10, ZDHHC11, MR1,
TPP1, MSL3, DUOX2, GGT7, LCP1, PDE5A, TAF9B, NIPA2, IGLON5, POLR3F, DCAF5, OR2H1, RASSF4, DOK6, SETD1B, CRISPLD1, TMPPE, BCL2L11, ACRV1, LPCAT2, PRDX6, FBRSL1, PHTF2, CD101, FSHB,
ALDH9A1, EOLA1, COL4A1, FFAR4, RIBC1, MS4A1, TMPRSS11B, ASAP2, VAMP1, RDH10, S100B, ABCC5, SLC30A9, DIPK2B, DPP6, CA10, JMJD6, TMEM168, PTCD3, TMEM106B, PPP2R1B, ATG9B, KRTAP10-11, IL6ST, HEG1,
MKRN2OS, ZMIZ2, KLRF1, GEM, SCN7A, SZRD1, ARAF, SLC35E1, ASCC1, FZD10, KLK12, FANCE, ZNF841, SH3BGRL3, HECTD3, CACNG3, FAF2, SLC22A8, TBX6, SUB1, EDDM3A, CER1, IGSF21, SLC35F2, CLDN9,
HSPB8, UGT3A1, IRAK3, PDZD7, FLJ45513, ZNF532, ELMO2, GNRHR, OSBP, SLC22A3, ZNF160, GSTM5, SIGLEC6, TMEM214, SPN, ZNF264, CD2, HEMK1, ZNF213, TSPAN13, HIKESHI, CYTH4, SYNE3, CHERP, IL18,
KLHL42, MYO18A, ERI2, CWF19L1, ZNF813, PEG10, KRTAP5-11, FOXN1, PREPL, ARHGAP28, ANKS1B, PPP1R16B, HYPK, C8orf44, LEPROTL1, KCNE4, DRD1, ARID1A, GFOD1, OPA3, MFSD11, DDTL, MSL1, KRTAP5-2, FKBP11,
PPP3CA, LIAS, FAM221B, NABP2, CTSC, HSH2D, RNF181, SRGAP2, FAM199X, TNIP2, UBXN4, ATP5PB, THAP3, ZMYND11, HPCAL4, FOSL1, KLHL8, PSMD5, LRRTM3, FLVCR2, ALDH6A1, PLA2G4F, OLR1, PGBDF, SLC44A5,
LCT, TRPA1, P2RY8, RCN2, LHX3, ZNF347, CREG2, RIPK4, MTF1, SACK1A, ZNF696, NSG2, CFAP418, SIK3, UFM1, ACSS3, SLC26A9, IL2RA, LILRB1, TAC3, TMEM204, RNF10, ZBTB8A, NME9, ATP12A,
QPCTL, JAGN1, KCNH6, SLC25A12, QKI, SIGLEC1, RBBP5, LNPK, CXCR5, BTBD9, ESYT1, KRT74, EPCAM, ZNF397, NIPAL3, RBL1, TBC1D5, FBLN1, LGI1, ZNF805, RAD54B, ST3GAL5, DOCK3, NOS1AP, MSH3,
SLX4, IL16, KLF17, WBP1L, FCMR, GOT2, DZANK1, TMEM17, TRPM3, SYPL2, CENPN, OGDH, ST8SIA1, MAOA, STS, MRPS21, FEM1A, NAP1L4, FADS6, ZNF483, PAFAH1B2, CIRBP, KCNS1, CHRNB4, NAT16,
PSMB5, ZMIZ1, SDK2, MUC13, TSPAN14, OPN1MW, DIS3L, JPH3, NFKBIB, GDNF, ZNF875, AIG1, ERG28, LPAR6, TP53AIP1, TRIM52, SLC66A2, COLGALT1, OPN1MW2, OPN1LW, FTMT, ZNF394, ZSWIM5, TNFRSF10D, CLMP,
STARD13, UBXN7, CAPN3, TADA2B, RELT, KCTD20, SYN3, PLXNC1, DNAH11, PAXBP1, VSX2, SANBR, ZNF557, CCDC152, F2R, GM2A, SPPL3, TRPV6, GLT1D1, SETD2, ARHGDIB, TMF1, NDUFS5, NCAN, RTN3,
MTG2, AARD, MILR1, COX20, NFS1, ROR1, RIC8A, GRIPAP1, RASSF8, NAA40, TRIM32, GLB1L, PYM1, ATP5MF-PTCD1, PSD2, APOBEC3A, HLA-DMB, NDRG2, CHRNB1, TRMT10B, ZNF44, SP110, HLA-DPA1, PTCD1, RBM38,
USP54, LEFTY2, USP15, ARID3B, ZNF510, KRTAP5-9, WNK3, CLIC4, KBTBD2, COL6A5, SOWAHA, EPB41L4B, MEGF10, ERCC1, PRRG4, ZSWIM1, PIK3CG, CCR6, CEP162, DNAJC18, LINC01588, ANKRD36B, PLCXD1, IFNLR1, RET,
PDGFC, PAX7, ZNF485, GATAD1, IFT38, ZNF665, PNPT1, IL10RB, SLITRK3, RYBP, DDR1, POGK, TAF1L, XKR5, MID1, GLT8D1, CLEC5A, ASCL4, NALF2, AZI2, ABLIM1, SLC6A15, PLEKHM2, RCC1, RFWD3,
PHF20, CALCR, LMOD3, SGO1, FHIP1A, ANKRD24, SLC4A8, FKBP14, DHX8, CD209, SAMD7, ATF7, TXNDC17, TRIM21, NR2F2, CIMAP3, G6PC2, MARVELD3, TRAF6, STRA6, HOMER1, CEP19, PCSK6, NBEA, TAFAZZIN,
XG, RAB33B, VPS53, SYT13, GPX2, VTI1A, VPS13A, ZNF426, COMMD2, MTMR10, PRR11, VPS13C, GAS2L2, ZNF317, CUBN, P3H4, TMEM71, ZCCHC8, SENP8, MANBAL, ZNF320, PBOV1, CC2D2A, KCNJ5, BCAS1,
CORO2A, PLS1, ESRRB, JAM3, APBA1, MAU2, ASTN1, SLC39A11, HM13, IFIT3, B3GALNT1, P4HTM, ATM, RBM33, ANKRD45, SWAP70, PTK6, PTPRQ, CEACAM5, ETV6, ZNF716, ERVV-1, PML, TAP1, SMDT1,
SUGP2, ADAM12, KIDINS220, SFTPB, HTATSF1, BAAT, ARSI, CYFIP2, CEP85, MMP16, LOC100130451, HIP1, CD6, DMBX1, HABP2, FAM8A1, ANGPT2, TUBB, ZNF425, SMIM24, DNAJC12, MAX, SPATA6, FXR2, SMC6,
AP5S1, TGIF2-RAB5IF, NSD2, LRRC25, FAM228A, THEM4, FUT2, KRIT1, HUWE1, SYDE1, HSD11B1L, ADGRF4, RAB5IF, NUTM2G, CHMP1A
